# benzodiazepine receptor activity (GO:0008503)

Organism: Mus musculus
Source: miEAA, GO Annotations indirect mature

microRNAs (29):
mmu-let-7b-5p mmu-miR-129-5p mmu-miR-15a-5p mmu-miR-17-5p mmu-miR-181a-5p mmu-miR-182-5p mmu-miR-1b-5p mmu-miR-223-3p mmu-miR-26a-5p mmu-miR-297b-3p mmu-miR-324-3p mmu-miR-340-5p mmu-miR-376c-3p mmu-miR-425-5p mmu-miR-466a-3p mmu-miR-466b-3p mmu-miR-466c-3p mmu-miR-466d-3p mmu-miR-466e-3p mmu-miR-466m-3p mmu-miR-466n-3p mmu-miR-466o-3p mmu-miR-466p-3p mmu-miR-467g mmu-miR-5112
mmu-miR-669f-3p mmu-miR-669m-3p mmu-miR-9-5p mmu-miR-96-5p
